Phenotype: muscle cell of A1-7 lateral longitudinal muscle 1
Species: Drosophila melanogaster
Database: FlyBase phenotype annotations (phenotypic class, or the anatomical structure affected)
Description: Any muscle cell (FBbt:00005074) that is part of some A1-7 lateral longitudinal muscle 1 (FBbt:00058428).
Identifier: FBbt:00000600
Synonyms: A1-7 LL1 cell; A1-7 pl2 cell; muscle cell of A1-7 pleural longitudinal 2
Parent terms: is a muscle cell of lateral longitudinal muscle 1; is a A1-7 longitudinal muscle cell; is a ISN innervated muscle cell of A1-7; part of A1-7 lateral longitudinal muscle 1
Child terms with annotated genes: muscle cell of abdominal 1 lateral longitudinal muscle 1 (2); muscle cell of abdominal 2 lateral longitudinal muscle 1 (7); muscle cell of abdominal 3 lateral longitudinal muscle 1 (7); muscle cell of abdominal 4 lateral longitudinal muscle 1 (7); muscle cell of abdominal 5 lateral longitudinal muscle 1 (7); muscle cell of abdominal 6 lateral longitudinal muscle 1 (7); muscle cell of abdominal 7 lateral longitudinal muscle 1 (7)

Genes whose perturbation gives this phenotype (9):
- Cln7 (Cln7): Cln7<84D> (third instar larval stage) PMID:31666534; Cln7<36H> (third instar larval stage) PMID:31666534
- Dad (Daughters against dpp): Dad<j1E4> (third instar larval stage) PMID:31666534
- iav (inactive): iav<hypoB-1> (third instar larval stage) PMID:25451193
- kn (knot): kn<col-1> PMID:22200594
- Mon1 (Monensin sensitivity 1): Mon1<Δ181> (larval stage) PMID:32658990
- Nlg2 (Neuroligin 2): Nlg2<CL5> (third instar larval stage) PMID:33651992
- rictor (rapamycin-insensitive companion of Tor): rictor<Δ42> (third instar larval stage) PMID:31666534
- Stacl (Stac-like): Stacl<ΔSH3.1> (larval stage) PMID:33168737
- sxc (super sex combs): sxc<R313P> (larval stage) PMID:35500025; sxc<H537A> (larval stage) PMID:35500025; sxc<L283F> (larval stage) PMID:35500025; 2 more

Further genes annotated to more specific terms (7):
- Egfr (Epidermal growth factor receptor)
- if (inflated)
- insc (inscuteable)
- mys (myospheroid)
- numb (numb)
- rho (rhomboid)
- vn (vein)
